# circadian rhythm

Organism: Xenopus tropicalis
Source: Gene Ontology annotations
Aspect: biological process
Evidence codes: IBA biological aspect of ancestor; IEA electronic annotation

Any biological process in an organism that recurs with a regularity of approximately 24 hours.

Genes annotated directly (8):
- aanat (aralkylamine N-acetyltransferase): involved in, IBA
- bmal1 (basic helix-loop-helix ARNT like 1): acts upstream of or within, IEA | involved in, IBA
- htr7 (5-hydroxytryptamine (serotonin) receptor 7, adenylate cyclase-coupled): acts upstream of or within, IEA
- htr7l (5-hydroxytryptamine (serotonin) receptor 7, adenylate cyclase-coupled like): acts upstream of or within, IEA
- nfil3 (nuclear factor, interleukin 3 regulated): acts upstream of or within, IEA | involved in, IBA
- nfil3l (nuclear factor interleukin 3 regulated like gene 1): involved in, IBA
- noct (nocturnin): acts upstream of or within, IEA | involved in, IBA
- thibz (thyroid hormone induced bZip protein): involved in, IBA

Further genes annotated to more specific terms (23):
bhlhe40, bhlhe41, btbd9, ciart, clock, cry1, cry2, cry4, egr1, hcrtr2, hdac3, kdm8, LOC100144974, nampt, npas2, nrip1, pasd1, per1, per2, per3, ppp1cb, rai1, XB5887600

Identifier: GO:0007623
Synonyms: circadian process
Parent terms: is a rhythmic process
Child terms with annotated genes: circadian regulation of gene expression (21); circadian behavior (2)
